intermediate stratum of cerebellar vermis
Mus musculus (genes given as human orthologs), Harmonizome dataset Allen Brain Atlas Adult Mouse Brain Tissue Gene Expression Profiles

Set type: tissue
Association: gene-tissue associations by differential expression of gene across tissues
Measurement: gene expression by in situ hybridization

High expression (610):
PTPN20, IL7R, PCDHGB2, EIF4E2, RABEP1, S100A9, VWCE, PLEKHS1, LRRC3C, LCP2, VGLL1, OR7A17, LRRC26, SHKBP1, DIP2A, CLCA4, PTPRA, SS18L2, ETFB, SGMS2, SPATA4, DYDC1, GTPBP8, SLC30A5, CC2D1B,
CLIC3, AKTIP, COMMD2, MON1A, MRPL34, FUT9, AHCYL2, SMC1A, ZNF326, UACA, NDUFA3, FOXF1, F5, SYCP2, WWOX, ARHGEF39, HAS1, BTBD2, CCDC38, NUP214, SLC16A2, BPNT1, SLF1, EMB, PILRB,
CCR7, TSSK2, ITGAX, ZCCHC2, RDH5, UGT2A2, LYPD4, PJVK, TIMM44, HADHB, ST8SIA1, PCYOX1L, IKBIP, BPHL, SLC16A1, LVRN, SLC31A1, AGTR2, ESRRG, PRDX5, CEP85, S100A1, PROP1, IRGQ, SUCNR1,
SMCO2, CD9, TYSND1, LARGE2, TSPAN12, NAXE, ALDH2, DDX49, PIDD1, BRI3, ING3, LRRC71, CUL4B, RNF34, CDV3, DHRS13, NEXN, TMEM102, ESRRB, EGFLAM, DNM1, C5orf15, HCFC1R1, ADIPOR1, ZNF142,
OLFM4, PHEX, CDR2L, UBE2R2, SALL4, DAB2, RNF112, ITPKB, ZSCAN10, MSS51, MIGA1, KIF2B, EPPK1, DDX52, PRAP1, FNDC5, LTAP1, RCOR2, PTPRCAP, EPHB2, TRIM72, KCNIP4, CD63, FGFR2, RAB5A,
FASTKD2, EFS, DBX1, SLC4A5, TMEM151B, ENPP2, PRDM16, CHCHD7, SIX2, SLC6A2, TATDN3, SYNGR2, RPAIN, SLC37A4, TALDO1, QRSL1, SLC29A4, SMAD7, UQCR10, GPR65, POF1B, NDUFB2, NUAK2, NDE1, DBI,
YTHDF3, CHLSN, PLTP, ACAA2, FGF18, USP35, CA2, SOSTDC1, ITGB4, MSANTD3, CA12, CCL11, SELENOP, LPCAT2, IGF2R, MARK1, UGT8, TMEM253, TMEM237, PLAT, DACH1, LOC100132146, ELOVL7, GPX4, UBE2U,
OPA3, CHPF, GAS6, INSC, TTC1, KCNJ1, FAABTP, HCN4, POM121L2, FMC1, N4BP3, EPN3, POFUT2, LMX1A, SH3BGRL2, C1QTNF5, CRYBG2, S100A13, DRC2, PARD6A, ZFP36L2, STRA6, PTRHD1, C16orf78, TIMM8A,
NFATC2, STK24, SLC24A5, LAMTOR3, NDRG1, TBC1D12, KLHL38, ZMYND10, YIF1A, ODR4, ZIK1, PRXL2A, ODF1, TBKBP1, CCDC34, TMEM106A, SLC16A9, MXRA8, RBP1, TBC1D9, METTL3, FBXO7, COG6, HIRA, PPP3CC,
EPM2A, SP1, NAP1L4, PLIN3, PCSK6, ZNF787, TMEM184C, SLC4A2, RBM3, CYSRT1, GDPD1, DOCK9, EPHA2, MAPKBP1, RLIM, LRP8, ECH1, FITM2, CCDC169-SOHLH2, ACE, FAM81B, OPTN, ATXN7L1, PLAA, KL,
MRPS6, CIMAP2, GSN, PFKFB3, EFCC1, OSM, DIPK1C, DAP, CRYAB, MAX, SH3BGRL, LAMP1, SFXN4, OGDHL, THBS1, SLC2A1, DIAPH1, MAP7, KDM6B, SLC5A3, SLC39A13, GLRX3, ALG10, DRC7, PDIA4,
MAPK1IP1L, TMEM72, OCEL1, F13A1, CD82, ALS2, NDFIP1, SORBS3, LLGL1, FBXO24, MAP3K4, RNF19A, LATS1, CORO2B, MTO1, CPXCR1, TFIP11, LRAT, NTAQ1, EMX2, MAVS, IL6ST, LRFN4, UBL3, PABPC1L,
TAF1C, LARP4, TTC21A, S100A4, PBX1, KIF22, CBLN1, BRME1, BOLA3, COXFA4L2, COG7, VEGFD, KIFC3, RUSC1, TSNAXIP1, ABO, GORASP2, GLI2, BICD2, RRP15, GIT2, B2M, BICDL1, OGG1, FAM107B,
EXOC3L1, KMT5A, PDE12, SLC27A1, CKB, SERF2, GOLIM4, PAX7, OSGIN2, CYP2U1, DNER, IGFBP2, C1orf198, CABP7, C8orf82, PCOLCE2, CIAPIN1, TRMT13, CAT, SRP68, HDHD3, FZD4, LIPT2, PLCL1, AGTRAP,
CCT8, NOTCH1, SLC20A2, EN2, MGAT5, ECRG4, ARHGAP5, ACADSB, APPL2, BSG, CCDC174, SLC39A7, WARS1, PTGDS, PC, DTNB, GANC, DIPK1B, TCF15, MMP2, AK4, HSPBAP1, CYTH3, FAM229B, DCUN1D1,
SLC19A1, ELOVL5, GGH, ZUP1, SCRN2, EPHX1, ZNF707, KCNN3, ZNF174, TPT1, TTC39B, CNOT2, ATF4, COL13A1, DMGDH, STEAP2, MTCL1, LGALS3BP, CD81, PCP2, MRPL10, TSPAN31, PRDX1, FHAD1, GLB1L3,
CD164, P2RY13, ADGB, THEM5, ADGRA3, MKRN2OS, CKMT2, PDZD11, SLC36A1, CBLN3, TMEM94, PDZD7, WASF3, HAS3, CEP295, NEUROG2, OR3A3, PLA2G4D, TBX3, RASSF4, PHF1, TTLL5, ACBD5, ARL6IP6, CPT1A,
ERVFRD-1, ZNF526, SEC14L4, RARRES2, MRPL22, MESP2, FAM117A, OR1L8, HMBOX1, CHRNG, TECRL, WTAP, SPRY4, TMEM225, ABLIM1, RO60, GID4, ZBTB42, CHN2, ACAD11, MRPS10, CNTFR, TTC33, IL16, MICB,
PTPN9, NUDT12, MOBP, CCDC42, APOO, CA14, PVALB, PTPN13, CDR2, KCNA3, TERF2, STARD9, SQLE, COL8A1, FNBP1, RPS6KA1, ST3GAL2, CTSC, PPA1, PIKFYVE, ACYP2, TTC23L, NDUFAF7, MTCH2, WLS,
RNF19B, ETV1, MLLT6, PIERCE1, GDF10, TXLNG, BTG1, DOK1, GZMH, DPM2, MOXD1, COX6A1, EFCAB14, RPRD1B, CEP295NL, SEPTIN9, FOLR1, DNAJC3, MMP24, TIMM21, NFE2L1, TIMP4, RAB33B, TTR, DYNLT1,
METTL16, SLC26A11, CAB39L, MYO1D, CYREN, IGSF6, MOB1B, CFAP107, SIRT2, GSKIP, KNDC1, SNX17, ATXN7, PLEKHG3, PLEKHH1, DPF3, AUH, NEUROD1, FAM167A, SERPINA9, KATNIP, PTRH1, TCF12, CBLL1, TOR3A,
CHTF18, ZNF394, SLC5A2, CHD7, CASQ2, FLT1, MTUS1, SMARCD2, STK17B, ATG3, BATF2, PKLR, ATOX1, EOGT, SHLD1, PLA2G7, SEC31B, MAPKAPK2, GPATCH11, PORCN, SNRK, TAMM41, KCNC1, DNAJC1, PCOLCE,
KMT2A, NSRP1, PTCHD4, DIO1, HSPG2, STRIP2, TMEM135, CGNL1, FZD7, TSSK1B, RP1, HIGD1B, FANCM, TM2D2, PSIP1, CLDN2, PM20D1, CLTRN, NAGLU, TMEM252, ATL2, CPD, HPD, PBXIP1, PLEKHM2,
PRICKLE3, GIP, FGD1, UBN2, MPC2, LHFPL3, APH1B, COL8A2, MPP3, INTS6, THAP12, OSTN, MRS2, LOC101928220, XKR6, DVL3, CFAP70, ACOT2, UFSP2, SHMT2, SIL1, PCGF2, ABCG1, CENATAC, BLZF1,
ATP6V1G3, ERC1, INPP4B, MPC1, ATP1A4, MAOA, MSRB3, SAXO5, KRT73, CEP68

Low expression (575):
COL22A1, CD300LB, LSM6, ARHGAP19, ITGA11, GTF3C5, TMEM248, SENP3, NUDT16, EPCAM, NPY1R, ASXL3, IL34, C1D, ADAM29, TRPM6, CD163, UTP15, CDC14B, RORB, CRNKL1, POLR2C, EDDM3B, MUC15, F2RL2,
ARF3, CD38, BNIP2, VSIR, PRG2, TRIB3, BNC1, FHL5, LMO1, CCN3, SEC63, MTERF4, PPP2CA, LRIT2, CWC15, SMTN, OR13A1, SLTM, PQBP1, FCER2, OR8H1, TGFB1I1, TWF2, PSMB8, ZFP64,
NME3, BPIFB3, ARPP21, UCMA, P2RY12, CD86, FBXL6, GABRB1, PPEF2, PRDM9, RBL1, KIAA1328, LHFPL2, SGIP1, CST11, FERMT1, DTYMK, RBM19, SMC4, PNMT, CYP1A1, ZNF786, ASCL2, LGALS12, PARVG,
FRAT1, PARD6B, TNFRSF19, AIMP2, MBL2, ASIC3, FHIT, KCNB1, KLHL5, CERCAM, SAA2-SAA4, MYOCD, ARHGEF16, GSTO2, ARHGAP4, LCN2, CNGA1, SAP18, CD3E, PEX12, CIAO3, PTPRT, IFITM3, FLI1, FBLIM1,
MIMS2, TAS2R10, HOXA4, ZFP42, LRRC25, FMO1, VIP, SENP7, PGM2, LEF1, LANCL2, ATP11B, MRNIP, CDH23, CA3, DPF1, KLK12, APOA5, PRKAR2B, CASP4, POU2F2, SMPD4, ARX, NATD1, PIERCE2,
PIK3R5, HTR1A, PTH2R, SFXN2, KLK9, CYP21A2, SART1, ARPC1B, PCDHA10, LLGL2, LTF, PCDHA11, KDM8, GBP7, ASIC4, WDR91, ABHD12B, RNASE13, IFT70A, TMEM175, LOXL2, LRRC45, PLSCR1, GABRA4, UHRF1,
BCL11B, ULK3, AP5M1, ARHGEF25, SLX9, NOC2L, MKLN1, NADSYN1, KCNA5, SINHCAF, CALHM5, SLCO2B1, ANGPT2, ARFIP2, ZNF43, AHRR, ARF6, AURKA, KLHL10, BDNF, IL20RB, P3H3, SHMT1, PLAC1, SERPINB12,
ALDOB, ANKRD13C, GRPR, RPS27L, CCL24, PCDHA9, CRH, HNF4A, TRPS1, B4GALT3, PAOX, CCDC15, TRPC4, TMEM9, ARR3, CCL28, USP21, ANKS4B, DCAF17, ACOT12, ADD1, MIXL1, RAB9A, CRYL1, ZFYVE1,
SH3GL3, AGBL3, PDE4B, BCL2L2, ZNF623, ADAMTS20, LHX2, TXNRD2, SZRD1, TOMM6, TFPT, ATG4A, PYGM, RNPC3, KDM4B, RPS19, GABRB3, PARP9, TGFB1, CCIN, TSPAN10, XRCC4, REEP3, PPM1M, EIF4ENIF1,
CNOT10, CINP, MGAT1, FBP2, FANCL, ITPA, OIP5, RUNX3, PLK4, PEX5, CUTC, TMEM245, CYB561D1, KCNT2, CNGA4, CSF3R, ANKRD17, SERPINA1, SLC35F2, NLRX1, HOXB4, LRRC42, GHRHR, ARID3B, MED7,
AADAT, LIX1, KCNJ2, MOGAT2, KEL, KMT5C, MID1, IL18BP, BATF3, GPANK1, SLCO1A2, PTX3, HNMT, SRSF11, KCTD4, NKAPD1, POT1, CRTAC1, SLC8A1, ENOX1, CREB5, DHCR7, DLX6, DUT, BEND7,
CCN5, ACOT8, CNN2, ADGRL3, LRTM1, ZMAT5, MB, N4BP2L1, CCDC83, EIPR1, SHISA9, PCGF6, CDC42EP2, KRT7, VASH1, EVC, PROC, RXFP3, ABCB7, CCSER1, MTHFR, DCTPP1, CRX, SLA2, PLPP2,
SSR3, TLX1, SNRPD2, LMAN1L, GPR17, SSH3, SMPD3, SDS, PDE3B, PDLIM7, PTGER2, EXOSC7, LRRIQ4, ARNT, OBI1, GRHL1, C9orf40, IL18, CTDSPL2, NVL, SERPINB13, RNF111, POMK, NPHS2, PELI3,
KANK3, BMP4, CAV3, CCDC59, CD300LD, GOLPH3L, CRACDL, PRPF38A, IFIT1B, AIPL1, ASIC2, CCL5, NPY, IFI35, FAM241B, TMPRSS7, LINS1, MBD3L1, RNPS1, SMYD1, RER1, FGR, NFYB, EXOSC2, ARSI,
GDF15, YY1, TSPYL1, PCDHA4, RSU1, MARCKSL1, IRGC, HAO2, CD5, VAX1, SUSD5, TMC1, PRND, DSC2, XPO1, CPNE5, QPCTL, DPY30, TRA2B, DUSP26, LINGO1, LRWD1, MEIS3, ERP29, GNPAT,
FAM3C, HS6ST3, RLBP1, DCPH1, ASB15, HTR2A, RHBDD2, ZDHHC4, SLC49A4, PCDH18, GDF5, DDIAS, SEMA4D, NEMP1, TRIM21, SETD2, CAPZA3, TTC14, CSTF3, ASPN, TNNT1, PTBP1, C19orf44, CXCL13, AK2,
TRPV1, SMNDC1, GABRR2, ASPDH, HMGB4, HGD, SMURF1, SIX3, RMND1, SLC24A1, HRAS, PCDHA12, PPP1R35, LRFN3, PRF1, NECTIN3, NECAP2, EMC2, KRAS, PRPF3, BARD1, RNF185, MFAP2, C18ORF21, COX15,
ZNF354A, HGFAC, RIPPLY3, PLPP7, GNG2, CD300C, MID1IP1, CNTN4, ZMYND15, WFDC9, NLRP2, CD19, CHAC2, AURKC, CWC25, MANSC1, GPN2, ADAMTS19, MIOS, NAA16, WASHC1, PSME1, MPO, UQCRQ, ZNF250,
FBXO45, LYPD1, ESPL1, RNF144B, KANSL1, LYPD6, CDKL5, ERCC8, GPER1, PDE1A, PPP1R16A, HNRNPD, MYO1G, SLMAP, USP11, CNTNAP2, STK32C, GRIP2, CHRM1, MYBPH, TNFAIP2, SLC35A1, ISLR2, CEMIP2, SSTR1,
ARAF, AKIRIN1, GIN1, GALNT5, WDR74, NELFE, SNRNP70, FOXL1, ELF1, FOXA1, PROZ, SLC15A2, IL18R1, CHIC2, WDR47, MGAT5B, LY9, GTF2H1, PRKCA, VSNL1, MFNG, ARMC8, ENTPD1, TBCE, PSMA8,
MYCL, FGFBP1, CMTR1, SLC17A8, SPDEF, MCM7, RPAP2, YIPF4, EPS8L2, GPR85, FGF2, PACS1, TMEM119, MAPK1, DCXR, CHMP1A, HEATR1, ILKAP, SLC26A2, POLR2K, DRC4, SLC13A5, ATF7, BET1, PDE7B,
C9orf43, TUT1, SMC5, SNX11, ILF2, ARHGAP27, ALX3, LIG1, CYBA, BSPRY, HSPA1L, RNASEL, CDC25C, PCDHA5, PNLIPRP2, HCAR1, CEP63, TXNDC11, MARVELD1, AQP8, NLRP5, PCDHB12, MICAL1, WIPF1, VPS16,
NTRK1, NHERF4, ARPC1A, CAPN6, ACO1, PRRG3, SNAPC1, AMOTL1, RPL11, IFT56, GPR82, UCP1, TUBG2, STMN1, EIF3M, BCL7C, LMBRD1, ALG6, HAND1, THRA, CAV1, ANKMY2, MEMO1, ACP7, GNB2
